Organism: Rattus norvegicus
Source: Alliance of Genome Resources disease annotations
Evidence codes: IEA electronic annotation

Associated genes (1):
- Tbc1d23 (TBC1 domain family, member 23): implicated via orthology, IEA based on TBC1D23 (Hsa)

Disease: pontocerebellar hypoplasia type 11
A pontocerebellar hypoplasia characterized by severely delayed psychomotor development with intellectual disability and poor speech, microcephaly, dysmorphic features, and pontocerebellar hypoplasia on brain imaging that has material basis in homozygous or compound heterozygous mutation in the TBC1D23 gene on chromosome 3q12.1-q12.2.
Identifier: DOID:0112324
Synonyms: PCH11
Parent terms: is a autosomal recessive disease; is a pontocerebellar hypoplasia
